Organism: Mus musculus
Source: miEAA, GO Annotations indirect mature

microRNAs (37):
mmu-let-7c-5p mmu-miR-122-5p mmu-miR-132-3p mmu-miR-155-5p mmu-miR-15a-5p mmu-miR-182-5p mmu-miR-19b-3p mmu-miR-212-3p mmu-miR-223-3p mmu-miR-2861 mmu-miR-297a-5p mmu-miR-297b-5p mmu-miR-297c-5p mmu-miR-301b-3p mmu-miR-324-3p mmu-miR-340-5p mmu-miR-344d-3p mmu-miR-344e-3p mmu-miR-34a-3p mmu-miR-410-3p mmu-miR-449a-5p mmu-miR-451a mmu-miR-466d-5p mmu-miR-466f-3p mmu-miR-466h-5p
mmu-miR-466i-5p mmu-miR-466j mmu-miR-466k mmu-miR-466l-3p mmu-miR-466l-5p mmu-miR-466m-5p mmu-miR-466n-5p mmu-miR-466q mmu-miR-568 mmu-miR-669m-5p mmu-miR-709 mmu-miR-9-5p

microRNA set: RNA polymerase II transcription repressor complex (GO:0090571)
